# UDP-glucose transmembrane transport (GO:0015786)

Organism: Homo sapiens
Source: miEAA, GO Annotations indirect mature

microRNAs (89):
hsa-miR-4692, hsa-miR-4510, hsa-miR-762, hsa-miR-6133, hsa-miR-92a-2-5p, hsa-miR-7106-5p, hsa-miR-302a-3p, hsa-miR-5010-5p, hsa-miR-3153, hsa-miR-520a-3p, hsa-miR-4687-5p, hsa-miR-302c-3p, hsa-miR-4483, hsa-miR-625-5p, hsa-miR-3613-3p, hsa-miR-6733-5p, hsa-miR-6827-5p, hsa-miR-4667-3p, hsa-miR-519a-3p, hsa-miR-7111-5p, hsa-miR-4514, hsa-miR-6870-5p, hsa-miR-4505, hsa-miR-4784, hsa-miR-1587,
hsa-miR-520c-3p, hsa-miR-373-3p, hsa-miR-218-5p, hsa-miR-372-3p, hsa-miR-323a-3p, hsa-miR-4665-5p, hsa-miR-3150b-3p, hsa-miR-4472, hsa-miR-4755-3p, hsa-miR-4498, hsa-miR-4428, hsa-miR-6130, hsa-miR-4645-5p, hsa-miR-7109-5p, hsa-miR-6127, hsa-miR-520e-3p, hsa-miR-4741, hsa-miR-6825-5p, hsa-miR-4656, hsa-miR-765, hsa-miR-519b-3p, hsa-miR-6739-5p, hsa-miR-4668-5p, hsa-miR-4763-3p, hsa-miR-1207-5p,
hsa-miR-3620-5p, hsa-miR-1293, hsa-miR-5584-5p, hsa-miR-6766-5p, hsa-miR-940, hsa-miR-4290, hsa-miR-651-3p, hsa-miR-6745, hsa-miR-6776-5p, hsa-miR-302b-3p, hsa-miR-6129, hsa-miR-302d-3p, hsa-miR-6756-5p, hsa-miR-302e, hsa-miR-548e-5p, hsa-miR-6893-5p, hsa-miR-4673, hsa-miR-4492, hsa-miR-4422, hsa-miR-520b-3p, hsa-miR-4447, hsa-miR-4675, hsa-miR-1275, hsa-miR-892a, hsa-miR-6829-5p,
hsa-miR-520d-3p, hsa-miR-4723-5p, hsa-miR-5001-5p, hsa-miR-6808-5p, hsa-miR-363-5p, hsa-miR-4525, hsa-miR-5787, hsa-miR-5589-5p, hsa-miR-205-3p, hsa-miR-5698, hsa-miR-1233-3p, hsa-miR-519c-3p, hsa-miR-6873-5p, hsa-miR-636
